Transcription factor: ZNF709 (zinc finger protein 709)
Species: Homo sapiens
Database: ChEA3 tissue library, muscle
Content: genes co-expressed with the factor in samples of this tissue

Co-expressed genes (300):
ZNF625, RO60, ZSCAN12, CEP162, ZMYM1, MIS18BP1, CAND1, CEP295, SLF1, ZNF286A, ZNF184, ZNF613, ZBTB41, APPBP2, ITCH, PAFAH1B2, BBX, PWWP2A, BRCA2, ZNF260, TOPORS, VMA21, SIKE1, SNX14, ATF2,
ZNF28, TBL1XR1, TASOR, PPP4R2, CTC-359D24.3, TEX10, SMARCAD1, DNAJB14, FER, DNAH14, TPR, CEP57, GPATCH11, SCLT1, SPAG16, REST, TENT4B, CSNK1G3, ZNF525, ETAA1, CEP290, RLIM, CDC27, RANBP17, ASB7,
GDI2, CEP120, COG6, RBBP9, CMTR2, ETNK1, LCORL, CEP78, ZNF12, DDX52, LIN7C, G2E3, SENP1, ZNF121, ZNF607, KIAA1586, SUDS3, POT1, CEP97, TRPC1, MIB1, PRPF40A, PHF14, ZDHHC13, ZNF624,
PIBF1, ZNF627, AQR, TMTC3, ZUP1, ZNF616, SLC39A9, SMARCA5, ZC3H14, RBM27, ZNF649, RP11-598P20.3, ZNF451, ZZZ3, SLC35A5, ARL6, TGS1, CTDSPL2, CNTLN, TMEM41B, KATNAL1, SS18, S100PBP, KBTBD6, ACAP2,
NFXL1, MPHOSPH9, USP6NL, KIF18A, DYNC2H1, TRIM59, VIRMA, WDR5B, GPATCH2, WDR48, VPS54, PPP1R12A, INTS8, CFAP97, N4BP2, DCP2, STAM2, EED, PTAR1, ASCC3, CCDC138, FAM151B, SRBD1, SLC39A10, ZNF227,
SLC30A6, NSUN3, ACTR8, ZNF695, SUV39H2, LDAH, LRRCC1, XRN2, LMBR1, IFT88, SPICE1, ZNF614, CNOT2, TAF1B, ZNF112, MOB1A, PARPBP, PANK3, KIF20B, SMU1, SET, NUP155, GMPS, HACD3, SMAD5,
CCNT1, RPGRIP1L, BBS10, TOR1AIP2, ZNF221, MIER1, CBX3P3, TRPM7, SPATA1, PRPSAP2, FIP1L1, RSPRY1, MLLT3, ZNF329, TAF2, PSD3, UBA6, CENPL, ZNF610, ELMOD2, SENP5, HLTF, TFPI, METTL4, SAR1A,
ZNF223, KIF14, RTKN2, ZFR, DTD2, TMEM135, DCAF17, PHTF1, HACE1, FANCB, ZNF148, SP3, MSH6, GAS2L3, RAD54B, ZNF284, TBC1D31, LRRC58, MAN1A2, LCA5, ERCC6L2, POLQ, SRGAP2C, PLEKHA8, SMC6,
RAB2B, GATC, CCSAP, RAP2A, ZNF678, KNTC1, CPSF3, ODR4, SAXO6, PRKCI, POFUT3, LEMD3, PDS5A, AEBP2, TAFA2, ZNF280C, GTF2H1, GTF2E1, RLF, BAG4, TDP1, WDR41, TBCK, KIF3A, DDX50,
TRIM33, MATR3, TRIT1, CEP44, MANEA, CCNC, ARID4B, CSTF1, WDHD1, SOCS4, PLEKHA5, TBK1, DDX18, GNAI3, ZNF124, LIN54, ATM, SBNO1, PRELID2, ZNF226, INTS2, CLHC1, INIP, TMED8, NSD3,
RBBP8, E2F5, QTRT2, AC007256.5, R3HCC1L, AP3B1, ATP7A, PHACTR2, MSANTD4, NECAP1, NUDCD1, BCAT1, AP1AR, ATP6V1A, NUP107, ZNF155, ATR, PPIL4, XPO1, CEP135, CENPE, PIK3C2A, TSGA10, FBXL2, NPAT,
GCC2, ARFIP1, RARS1, HELLS, EVI5, PHF3, SREK1IP1, PDZD8, KLHL9, DCUN1D4, ZNF836, TP53RK, RIMOC1, STXBP4, VPS41, CREB1, MSH3, ZNF35, SASS6, POLI, IFT81, ZNF426, TMEM184C, ZNF845, ANKRD42
